Organism: Nakaseomyces glabratus CBS 138
Source: Gene Ontology annotations
Aspect: molecular function
Evidence codes: ISM sequence model; ISO sequence orthology

Genes annotated directly (4):
- tK(UUU)1 (tRNA-Lys): enables, ISM PMID:9023104
- tK(UUU)2 (tRNA-Lys): enables, ISM PMID:9023104
- tK(UUU)3 (tRNA-Lys): enables, ISM PMID:9023104
- tK(UUU)4mt: enables, ISM PMID:9023104; ISO PMID:12527359

GO term: AAA codon-amino acid adaptor activity
A triplet codon-amino acid adaptor activity that recognizes an AAA codon.
Identifier: GO:0033443
Parent terms: is a triplet codon-amino acid adaptor activity
